microRNA set: NONMMUG000904
Species: Mus musculus
Database: miEAA, NPInter precursor

microRNAs (3):
mmu-mir-132, mmu-mir-150, mmu-mir-212
